Organism: Homo sapiens
Source: miEAA, miRPathDB WikiPathways mature

microRNAs (4):
hsa-miR-134-3p hsa-miR-193b-3p hsa-miR-7114-5p hsa-miR-8081

microRNA set: Disorders of Folate Metabolism and Transport
